Organism: Mus musculus
Source: miEAA, NPInter mature

microRNAs (11):
- mmu-miR-1197-3p
- mmu-miR-214-3p
- mmu-miR-21a-3p
- mmu-miR-24-1-5p
- mmu-miR-329-3p
- mmu-miR-34b-3p
- mmu-miR-34c-3p
- mmu-miR-362-3p
- mmu-miR-383-5p
- mmu-miR-486a-5p
- mmu-miR-761

microRNA set: Tmx4
